Organism: Homo sapiens
Source: DISEASES (Jensen lab), knowledge channel; confidence from 1 to 5

Genes annotated directly (3):
- HCN4 (hyperpolarization activated cyclic nucleotide gated potassium channel 4): confidence 5, MedlinePlus
- MYH6 (myosin heavy chain 6): confidence 5, MedlinePlus
- SCN5A (sodium voltage-gated channel alpha subunit 5): confidence 5, MedlinePlus

Term: sinoatrial node disease
A heart conduction disease that is characterized by dysfunction of the impulse-generating (pacemaker) tissue located in the right atrium of the heart which generates normal sinus rhythm.
Identifier: DOID:0050824
Synonyms: SA node; sinoatrial node disorder; sinuatrial node
Parent terms: is a heart conduction disease; is a muscle tissue disease
Child terms with annotated genes: sick sinus syndrome (3)
